Organism: Drosophila melanogaster
Source: Gene Ontology annotations
Aspect: cellular component
Evidence codes: IBA biological aspect of ancestor; IDA direct assay; ISS sequence or structural similarity

Genes annotated directly (4):
- Gp210 (Glycoprotein 210 kDa): part of, IDA PMID:17682050
- Nup35 (Nucleoporin 35kDa): part of, IBA
- Nup93-1 (Nucleoporin 93kD-1): part of, ISS
- Nup93-2 (Nucleoporin 93kD-2): part of, ISS

GO term: nuclear pore nuclear basket
A filamentous, cage-like assembly on the nuclear face of the nuclear pore complex (NPC). In S. cerevisiae, Mlp1p and Mlp2p are two major components of the NPC nuclear basket. In vertebrates, Tpr is a major component.
Identifier: GO:0044615
Parent terms: is a nuclear protein-containing complex; part of nuclear pore
